Organism: Homo sapiens
Source: MSigDB 2026.2.Hs, GO biological process

Members (47):
- SKIC3 (SKI3 subunit of superkiller complex)
- RCHY1 (ring finger and CHY zinc finger domain containing 1)
- MTRES1 (mitochondrial transcription rescue factor 1)
- SAYSD1 (SAYSVFN motif domain containing 1)
- DDRGK1 (DDRGK domain containing 1)
- USP10 (ubiquitin specific peptidase 10)
- ABCE1 (ATP binding cassette subfamily E member 1)
- MTRFR (mitochondrial translation release factor in rescue)
- DENR (density regulated re-initiation and release factor)
- ANKZF1 (ankyrin repeat and zinc finger peptidyl tRNA hydrolase 1)
- RNF25 (ring finger protein 25)
- MTIF2 (mitochondrial translational initiation factor 2)
- CUL2 (cullin 2)
- RNF10 (ring finger protein 10)
- ASCC3 (activating signal cointegrator 1 complex subunit 3)
- MCTS1 (MCTS1 re-initiation and release factor)
- PELO (pelota mRNA surveillance and ribosome rescue factor)
- GTPBP6 (GTP binding protein 6)
- MRRF (mitochondrial ribosome recycling factor)
- SKIC8 (SKI8 subunit of superkiller complex)
- UFD1 (ubiquitin recognition factor in ER associated degradation 1)
- GCN1 (GCN1 activator of EIF2AK4)
- GIGYF2 (GRB10 interacting GYF protein 2)
- LTN1 (listerin E3 ubiquitin protein ligase 1)
- NEMF (nuclear export mediator factor)
- TRIP4 (thyroid hormone receptor interactor 4)
- RACK1 (receptor for activated C kinase 1)
- UFSP2 (UFM1 specific peptidase 2)
- UFL1 (UFM1 specific ligase 1)
- RNF14 (ring finger protein 14)
- MRPL58 (mitochondrial ribosomal protein L58)
- CDK5RAP3 (CDK5 regulatory subunit associated protein 3)
- ZNF598 (zinc finger protein 598, E3 ubiquitin ligase)
- HBS1L (HBS1 like translational GTPase)
- ELAC1 (elaC ribonuclease Z 1)
- TRNT1 (tRNA nucleotidyl transferase 1)
- EIF4E2 (eukaryotic translation initiation factor 4E family member 2)
- ASCC2 (activating signal cointegrator 1 complex subunit 2)
- GFM2 (GTP dependent ribosome recycling factor mitochondrial GFM2)
- PTRH1 (peptidyl-tRNA hydrolase 1 homolog)
- SKIC2 (SKI2 subunit of superkiller complex)
- VCP (valosin containing protein)
- MTIF3 (mitochondrial translational initiation factor 3)
- EIF2D (eukaryotic translation initiation factor 2D)
- TCF25 (TCF25 ribosome quality control complex subunit)
- NPLOC4 (NPL4 homolog, ubiquitin recognition factor)
- KLHDC10 (kelch domain containing 10)

Set: GOBP_RIBOSOME_DISASSEMBLY
ribosome disassembly
Exact source: GO:0032790
